regulation of postsynaptic density protein 95 clustering
Macaca mulatta, Gene Ontology annotations

Any process that modulates the frequency, rate or extent of postsynaptic density protein 95 clustering.

Identifier: GO:1902897
Synonyms: regulation of Dlg4 clustering; regulation of post-synaptic density protein 95 clustering; regulation of PSD-95 clustering
Parent terms: is a regulation of protein localization to membrane; is a regulation of postsynaptic density organization
Regulates: regulates postsynaptic density protein 95 clustering
Aspect: biological process
Evidence codes: IEA electronic annotation

Genes annotated directly (1):
- CDH2 (cadherin 2): involved in, IEA
